# stalled

Organism: Homo sapiens
Source: Harmonizome dataset GeneRIF Biological Term Annotations
Set type: biological term
Association: gene-biological term associations from literature-supported statements describing functions of genes
Measurement: association by literature curation

Genes (59):
APP ASF1A ATAD5 ATM ATR BLM BRCA1 BRCA2 CHEK1 CTC1 DCLRE1C ERCC1 ERCC4 FAN1 FANCD2 FANCM FEN1 H2AX HLTF HMGA2 HSPA8 INO80 LMNA MDC1 MMS22L
MRE11 MRPL58 MUS81 NBN NEDD4 PARP1 PCNA PIF1 POLH POLI POLK POLR2A RAD18 RAD50 RAD51 RAD51D RECQL RECQL5 RNF20 RPA1 RPA2 SETMAR SMARCAL1 SPRTN STN1
TCEA1 TONSL TOPBP1 TP53 TP53BP1 VCP WRN XRCC6 ZRANB3
